Organism: Gallus gallus
Source: Gene Ontology annotations
Aspect: molecular function
Evidence codes: IEA electronic annotation

Genes annotated directly (2):
- CP (ceruloplasmin): enables, IEA
- LRRK2 (leucine rich repeat kinase 2): enables, IEA

GO term: peroxidase inhibitor activity
Binds to and stops, prevents or reduces the activity of peroxidase.
Identifier: GO:0036479
Parent terms: is a enzyme inhibitor activity
